# photoreceptor outer segment (GO:0001750)

Organism: Mus musculus
Source: miEAA, GO Annotations indirect mature

microRNAs (104):
mmu-miR-377-3p, mmu-miR-297a-5p, mmu-miR-759, mmu-miR-129-1-3p, mmu-miR-129-5p, mmu-miR-298-5p, mmu-miR-9-5p, mmu-miR-568, mmu-miR-212-5p, mmu-miR-363-5p, mmu-miR-410-3p, mmu-miR-3473a, mmu-miR-1954, mmu-miR-5135, mmu-miR-291b-5p, mmu-miR-466f-3p, mmu-miR-3110-5p, mmu-miR-692, mmu-miR-329-3p, mmu-miR-297c-3p, mmu-miR-26a-5p, mmu-miR-463-3p, mmu-miR-181a-5p, mmu-miR-1950, mmu-miR-344e-3p,
mmu-miR-337-3p, mmu-miR-129-2-3p, mmu-miR-466a-3p, mmu-miR-10a-5p, mmu-miR-882, mmu-miR-669m-3p, mmu-miR-466o-3p, mmu-miR-139-5p, mmu-miR-466d-3p, mmu-miR-344d-3p, mmu-miR-669c-3p, mmu-miR-7a-5p, mmu-miR-881-3p, mmu-miR-1896, mmu-miR-503-5p, mmu-miR-15a-5p, mmu-miR-7013-3p, mmu-miR-136-5p, mmu-miR-467f, mmu-miR-3074-2-3p, mmu-miR-471-3p, mmu-let-7b-5p, mmu-miR-297b-3p, mmu-miR-5101, mmu-miR-7b-5p,
mmu-miR-669f-3p, mmu-miR-296-5p, mmu-miR-34b-5p, mmu-miR-425-5p, mmu-miR-5125, mmu-miR-3470b, mmu-miR-297b-5p, mmu-miR-466i-3p, mmu-miR-467b-3p, mmu-miR-466e-3p, mmu-miR-488-3p, mmu-miR-362-3p, mmu-miR-223-3p, mmu-miR-547-3p, mmu-miR-451a, mmu-miR-544-3p, mmu-miR-3471, mmu-miR-185-5p, mmu-miR-340-5p, mmu-miR-3074-5p, mmu-miR-7217-5p, mmu-miR-301b-3p, mmu-miR-467d-3p, mmu-miR-467g, mmu-miR-876-5p,
mmu-miR-3082-5p, mmu-miR-297c-5p, mmu-miR-1195, mmu-miR-466m-3p, mmu-miR-758-3p, mmu-miR-24-3p, mmu-miR-467e-3p, mmu-miR-149-5p, mmu-miR-146a-5p, mmu-miR-122-5p, mmu-miR-3572-3p, mmu-miR-1199-5p, mmu-miR-466q, mmu-miR-324-3p, mmu-miR-467c-3p, mmu-miR-1191a, mmu-miR-291a-5p, mmu-miR-511-3p, mmu-miR-3089-5p, mmu-miR-741-3p, mmu-miR-3087-3p, mmu-miR-669n, mmu-miR-30e-5p, mmu-miR-709, mmu-miR-466n-3p,
mmu-miR-362-5p, mmu-miR-17-5p, mmu-miR-190a-5p, mmu-miR-804
